microRNA: rno-miR-532-5p
Species: Rattus norvegicus
Database: miRDB v6.0
Method: targets predicted by MirTarget, scored from 50 to 100; a score above 80 is most likely real

Predicted targets, score 80 to 90 (23):
- Xpo4 (exportin 4)
- Dennd6a (DENN domain containing 6A)
- Yipf6 (Yip1 domain family, member 6)
- Ccni (cyclin I)
- Frs2 (fibroblast growth factor receptor substrate 2)
- Aftph (aftiphilin)
- Pds5b (PDS5 cohesin associated factor B)
- Rcor1 (REST corepressor 1)
- Nap1l1 (nucleosome assembly protein 1-like 1)
- Ift80 (intraflagellar transport 80)
- Gatm (glycine amidinotransferase)
- Slc41a2 (solute carrier family 41 member 2)
- Nab1 (Ngfi-A binding protein 1)
- Spx (spexin hormone)
- Ap3s1 (adaptor related protein complex 3 subunit sigma 1)
- Otulin (OTU deubiquitinase with linear linkage specificity)
- Bicdl1 (BICD family like cargo adaptor 1)
- Epc1 (enhancer of polycomb 1)
- Pcdha4 (protocadherin alpha 4)
- Epha4 (Eph receptor A4)
- Pls3 (plastin 3)
- Zfp329 (zinc finger protein 329)
- Rpe (ribulose-5-phosphate-3-epimerase)

Predicted targets, score 90 to 100 (3):
Slc25a46, Elapor2, Emc1
